Organism: Drosophila melanogaster
Source: GTRD 18.06 (part 2 of 3)
Method: at least one ChIP-seq meta-cluster of the factor in the promoter, -1000 to +100 bp from the transcription start site

Bound genes, continued:
CG7058, CG7059, CG7071, CG7083, CG7099, CG7102, CG7110, CG7115, CG7120, CG7130, CG7133, CG7137, CG7148, CG7156, CG7166, CG7168, CG7182, CG7183, CG7208, CG7213, CG7218, CG7220, CG7222, CG7227, CG7231,
CG7239, CG7255, CG7272, CG7275, CG7289, CG7322, CG7326, CG7328, CG7330, CG7332, CG7341, CG7367, CG7368, CG7369, CG7376, CG7379, CG7381, CG7386, CG7394, CG7408, CG7420, CG7430, CG7432, CG7453, CG7457,
CG7458, CG7460, CG7483, CG7484, CG7506, CG7509, CG7518, CG7523, CG7530, CG7536, CG7544, CG7546, CG7556, CG7564, CG7565, CG7579, CG7582, CG7600, CG7611, CG7632, CG7639, CG7646, CG7650, CG7655, CG7656,
CG7675, CG7692, CG7694, CG7702, CG7706, CG7707, CG7720, CG7724, CG7728, CG7737, CG7739, CG7741, CG7744, CG7745, CG7747, CG7772, CG7778, CG7781, CG7785, CG7789, CG7800, CG7840, CG7849, CG7857, CG7878,
CG7879, CG7881, CG7884, CG7889, CG7896, CG7900, CG7903, CG7906, CG7914, CG7920, CG7943, CG7945, CG7950, CG7963, CG7966, CG7970, CG7974, CG7985, CG7987, CG7988, CG7991, CG7997, CG8001, CG8003, CG8004,
CG8010, CG8026, CG8032, CG8034, CG8036, CG8043, CG8051, CG8064, CG8066, CG8067, CG8079, CG8089, CG8093, CG8097, CG8112, CG8132, CG8135, CG8142, CG8149, CG8155, CG8170, CG8172, CG8173, CG8176, CG8180,
CG8187, CG8188, CG8191, CG8192, CG8195, CG8202, CG8204, CG8206, CG8230, CG8243, CG8249, CG8281, CG8289, CG8298, CG8303, CG8306, CG8312, CG8314, CG8319, CG8321, CG8323, CG8326, CG8353, CG8360, CG8366,
CG8372, CG8379, CG8388, CG8389, CG8399, CG8405, CG8414, CG8419, CG8420, CG8435, CG8441, CG8460, CG8461, CG8468, CG8475, CG8478, CG8483, CG8490, CG8500, CG8507, CG8516, CG8520, CG8526, CG8531, CG8547,
CG8569, CG8578, CG8611, CG8613, CG8617, CG8620, CG8635, CG8641, CG8642, CG8668, CG8673, CG8675, CG8677, CG8679, CG8726, CG8728, CG8740, CG8750, CG8765, CG8778, CG8788, CG8814, CG8818, CG8833, CG8834,
CG8837, CG8839, CG8841, CG8858, CG8861, CG8870, CG8892, CG8908, CG8924, CG8925, CG8927, CG8929, CG8939, CG8944, CG8945, CG8950, CG8993, CG9003, CG9004, CG9008, CG9010, CG9016, CG9018, CG9030, CG9062,
CG9067, CG9084, CG9095, CG9107, CG9114, CG9117, CG9132, CG9135, CG9147, CG9150, CG9154, CG9166, CG9171, CG9175, CG9205, CG9213, CG9215, CG9240, CG9257, CG9265, CG9281, CG9300, CG9302, CG9304, CG9312,
CG9328, CG9331, CG9338, CG9344, CG9346, CG9356, CG9380, CG9391, CG9393, CG9399, CG9406, CG9410, CG9411, CG9416, CG9426, CG9427, CG9436, CG9467, CG9503, CG9514, CG9515, CG9522, CG9536, CG9547, CG9577,
CG9586, CG9588, CG9609, CG9626, CG9628, CG9630, CG9636, CG9641, CG9643, CG9662, CG9663, CG9667, CG9674, CG9689, CG9691, CG9705, CG9727, CG9737, CG9747, CG9752, CG9760, CG9775, CG9776, CG9782, CG9784,
CG9795, CG9799, CG9801, CG9806, CG9812, CG9813, CG9815, CG9837, CG9839, CG9849, CG9853, CG9855, CG9875, CG9886, CG9890, CG9896, CG9902, CG9915, CG9917, CG9920, CG9921, CG9922, CG9932, CG9945, CG9948,
CG9951, CG9953, CG9967, CG9986, CG9988, CG9992, Charon, chas, ChAT, chb, Chc, Chchd2, Chchd3, Chd1, Chd64, CheA56a, CheB38c, CheB42c, CheB93a, CheB93b, cher, CHES-1-like, Chi, chic, chico,
chif, chinmo, chk, CHKov1, CHKov2, ChLD3, chm, Chmp1, CHMP2B, chn, Chpf, Chrac-14, Chrac-16, chrb, Chro, Chsy, Cht2, Cht5, Cht7, Cht8, ci, Ciao1, CIAPIN1, cib, cic,
cid, cin, cindr, Cip4, Cipc, Cirl, Cisd2, ck, Cka, ckd, CkIalpha, CkIIalpha, CkIIalpha-i1, CkIIbeta, ckn, Cks30A, Cks85A, Clamp, Claspin, Clbn, Clc, ClC-b, ClC-c, Clic, CLIP-190,
Cln7, Clp, ClpP, ClpX, clu, cmb, cmet, Cmpk, Cmtr1, cn, cN-IIIB, Cnb, CNBP, cnc, Cnep1r2, Cngl, cni, cnir, cnn, cno, Cnot4, Cnx14D, Cnx99A, Coa7, Cog3,
Cog4, Cog7, coil, Col4a1, cold, colt, comm, comm2, Con, Cont, conv, Coop, Coq2, Coq3, Coq4, Coq6, Coq7, Coq9, cora, CoRest, Corin, corn, coro, corolla, Corp,
Cortactin, corto, cos, Cow, Cox10, COX4, COX5A, COX5B, COX6B, COX7A, COX7AL2, COX7C, COX8, Cp110, Cp190, cpa, cpb, Cpes, Cph, cpo, Cpr, Cpr12A, Cpr49Ah, Cpr60D, Cpr62Ba,
Cpr66D, Cpr72Ea, Cpr92F, Cpr97Ea, Cpr97Eb, Cpsf100, Cpsf160, Cpsf6, Cpsf73, CPT2, cpx, CR10102, CR11023, CR15345, CR18217, CR33222, CR33294, CR42490, CR42875, CR43087, CR43142, CR43158, CR43671, CR43687, CR43688,
CR44003, CR44383, CR45033, CR45391, CR45716, CR9337, CRAT, crb, crc, CrebA, CrebB, Creld, CRIF, crim, Crk, crm, croc, crok, crol, CROT, crp, crq, Crtc, cry, Cse1,
Csk, Csl4, CSN1b, CSN3, CSN4, CSN5, CSN6, CSN7, CSN8, Csp, CstF50, CstF64, csw, ct, cta, CTCF, Ctf4, CtIP, Ctl1, Ctl2, Ctns, ctp, Ctr1B, Ctr9, ctrip,
CtsB, CtsF, CtsK1, CtsL1, CtsL4, Ctu2, cu, Cubn2, cue, cuff, Cul1, Cul2, Cul4, Cul5, Cul6, cv, cv-2, cv-c, cwo, cyc, CycA, CycB, CycB3, CycC, CycD,
CycE, CycG, CycH, CycK, CycT, CycY, Cyfip, Cyp1, Cyp12b2, Cyp18a1, Cyp301a1, Cyp310a1, cyp33, Cyp40, Cyp4d20, Cyp4e2, Cyp6a14, Cyp6a16, Cyp6a17, Cyp6a20, Cyp6a22, Cyp6a9, Cyp6d2, Cyp6d4, Cyp6u1,
Cyp6v1, Cyp9c1, Cyp9f3, cype, Cypl, cyr, CysRS, cyst, cysu, Cyt-b5, Cyt-b5-r, Cyt-c-p, Cyt-c1, D, D1, D12, D19A, D19B, D2hgdh, d4, da, DAAM, Daao1, Dab, dac,
dachs, Dad, Dad1, daed, dah, dally, dan, danr, dao, dap, Dap160, dar1, dati, daw, Daxx, Dbct, dbo, Dbp45A, Dbp73D, Dbp80, dbr, Dbx, DCAF12, Dci, dcma,
dco, Dcp-1, DCP1, DCP2, Dcps, Dcr-2, DCTN1-p150, DCTN3-p24, DCTN4-p62, DCTN5-p25, DCTN6-p27, Dd, Ddc, Ddr, Ddx1, Deaf1, Debcl, Decay, Def, DEF8, Dek, del, Delta, deltaCOP, Den1,
DENR, Der-1, Dera, Desat1, Det, Df31, Dfd, Dg, Dgk, Dgkepsilon, dgo, Dgp-1, dgrn, dgt1, dgt3, Dh44, Dh44-R2, Dhc16F, Dhc36C, Dhc64C, dhd, Dhdds, Dhit, Dhod, DhpD,
Dhpr, Dhps, Dhx15, dia, Diap1, Diap2, dib, Dic1, Dic61B, didum, Diedel, Dif, dikar, dimm, DIP-alpha, Dip-B, Dip-C, DIP-epsilon, DIP-eta, DIP-gamma, DIP-theta, DIP1, DIP2, Dis3, Dis3l2,
disco, disco-r, disp, dj-1beta, dl, Dlc90F, dlg1, Dlg5, Dlic, Dlip2, Dlip3, Dlish, Dll, dlp, dlt, dmGlut, dmpd, dmrt93B, dmrt99B, dmt, Dmtn, DnaJ-1, DnaJ-60, DnaJ-H, DNAlig1,
dnc, dnr1, dnt, Doa, dob, Doc1, Doc2, Doc3, dock, dod, Dok, Dolk, dom, dome, dop, Dop1R1, DopEcR, dor, Dora, dos, Dp, Dp1, dpa, DPCoAC, Dph1,
Dph2, Dph4, Dph5, Dpit47, Dpm1, Dpm2, Dpm3, dpn, dpp, Dpp10, DppIII, dpr1, dpr11, dpr12, dpr13, dpr14, dpr16, dpr17, dpr18, dpr19, dpr2, dpr20, dpr4, dpr5, dpr6,
dpr9, dpy, Dpy-30L1, Dr, Drak, Drat, dre4, Dredd, Dref, Drep1, Drep2, Drep3, Drep4, Drgx, Drice, drk, drl, Drl-2, drm, drn, Dro, Droj2, Dronc, drongo, drosha,
Drp1, drpr, Drsl6, ds, Dscam1, Dscam2, Dscam3, Dscam4, dsd, dsf, Dsor1, Dsp1, dsx, dsx-c73A, Dtg, dtn, Dtwd2, Duba, DUBAI, Duox, dup, Dus1, Dus2, Dus3, dUTPase,
dve, dwg, dx, Dyb, dyl, Dyrk2, Dyrk3, Dyro, Dys, Dysb, dysc, dysf, DZIP1, e, E(bx), E(Pc), e(r), E(spl)m2-BFM, E(spl)m3-HLH, E(spl)m7-HLH, E(spl)m8-HLH, E(spl)malpha-BFM, E(spl)mbeta-HLH, E(spl)mdelta-HLH, E(var)3-9,
e(y)2b, e(y)3, E(z), E23, E2f1, E2f2, E5, ea, Eaf, Eaf6, eag, ear, eas, east, Eb1, ebd1, ebd2, ebi, ebo, ec, ecd, Echs1, eco, EcR, ECSIT,
ed, Edc3, Edem1, Edem2, edl, EDTP, eEF1alpha1, eEF1beta, eEF1delta, eEF1gamma, eEF2, eEF5, Efa6, eff, Efr, eg, Egfr, Egfrap, egg, egh, egl, Eglp1, Eglp4, Egm, egr,
Eh, Ehbp1, eIF1, eIF1A, eIF2A, eIF2alpha, eIF2Balpha, eIF2Bbeta, eIF2Bdelta, eIF2Bepsilon, eIF2beta, eIF2Bgamma, eIF3a, eIF3b, eIF3d1, eIF3e, eIF3f1, eIF3g1, eIF3h, eIF3j, eIF3k, eIF3l, eIF3m, eIF4A, eIF4B,
eIF4E1, eIF4E6, eIF4EHP, eIF4G1, eIF4G2, eIF4H1, eIF5, eIF5B, eIF6, Eip63E, Eip63F-1, Eip74EF, Eip75B, Eip78C, Eip93F, elav, elB, Elba2, elfless, elm, EloA, EloB, EloC, Elovl7, Elp1,
Elp2, Elp3, Elp6, Elys, ema, emb, emc, EMC1, EMC2A, EMC2B, EMC3, EMC4, EMC5, EMC6, EMC7, EMC8-9, emp, EMRE, ems, en, ena, enc, EndoA, EndoB, EndoGI,
endos, EndoU, ENGase, Eno, enok, Enoph, Ent1, Eo, Eogt, Epac, Epg5, Eph, Ephrin, Epp, epsilonCOP, Ercc1, eRF1, eRF3, ergic53, erm, Ero1L, ERp44, ERp60, ERR, esc,
esn, Esp, Esyt2, Etfb, Etl1, Ets21C, Ets65A, Ets96B, Ets97D, Ets98B, eve, Evi5, ewg, ex, exd, Exd2, exex, Exn, Exo70, Exo84, exp, exu, ey, eya, eyg,
eys, f, f-cup, Faa, fab1, fabp, faf, Faf2, Fak, fal, FAM21, Fam92, Fancd2, Fancm, fand, Fas1, Fas2, Fas3, FASN1, Fatp1, Fatp2, Fatp3, fax, FBgn0001974, FBgn0001981,
FBgn0003328, FBgn0003888, FBgn0004364, FBgn0010812, FBgn0014002, FBgn0015393, FBgn0019643, FBgn0021818, FBgn0022772, FBgn0025683, FBgn0025687, FBgn0026370, FBgn0027341, FBgn0027885, FBgn0028336, FBgn0028974, FBgn0028993, FBgn0029082, FBgn0029899, FBgn0030170, FBgn0030294, FBgn0031821, FBgn0031842, FBgn0032361, FBgn0033075,
FBgn0033356, FBgn0033359, FBgn0033465, FBgn0034496, FBgn0035416, FBgn0035707, FBgn0035987, FBgn0036125, FBgn0036660, FBgn0036998, FBgn0036999, FBgn0037010, FBgn0037636, FBgn0037645, FBgn0037744, FBgn0038035, FBgn0038341, FBgn0038421, FBgn0038639, FBgn0039177, FBgn0039450, FBgn0039959, FBgn0040237, FBgn0044510, FBgn0050456,
FBgn0050497, FBgn0051713, FBgn0052226, FBgn0053199, FBgn0058178, FBgn0082953, FBgn0086031, FBgn0086047, FBgn0086077, FBgn0086080, FBgn0086081, FBgn0086082, FBgn0259234, FBgn0259700, FBgn0259704, FBgn0259705, FBgn0259822, FBgn0259979, FBgn0260388, FBgn0260441, FBgn0261014, FBgn0261353, FBgn0261381, FBgn0262511, FBgn0263039,
FBgn0263740, FBgn0263755, FBgn0264751, FBgn0264816, FBgn0265180, FBgn0265182, FBgn0265185, FBgn0265186, FBgn0265189, FBgn0265190, FBgn0265191, FBgn0265193, FBgn0265434, FBgn0265988, FBgn0266421, FBgn0266441, FBgn0266452, FBgn0266526, FBgn0267727, FBgn0267912, FBgn0284250, FBgn0285962, fbl, Fbl6, fbp,
Fbw5, Fbxl4, Fbxl7, FBXO11, Fbxo42, fd102C, fd59A, fd96Ca, fd96Cb, Fdh, fdl, Fdx1, Fdx2, FeCH, Fem-1, Fen1, fend, feo, FER, Fer1, Fer1HCH, Fer2, Fer2LCH, Fer3, Fgop2,
fh, Fhos, Fib, Fibp, Fic, fid, Fife, Fign, Fili, Fim, firl, Fis1, Fit1, Fit2, Fitm, fiz, fj, Fkbp12, Fkbp14, Fkbp39, Fkbp59, fkh, fl(2)d, Flacc, Flad1,
flap, FLASH, flfl, fliI, fln, Flo1, Flo2, flw, Fmo-2, Fmr1, fmt, fne, fng, fog, foi, fok, for, form3, FoxK, foxo, Fpps, fra, fray, frc, fred,
frj, Frl, frm, Frq1, frtz, fru, fry, Fs, fs(1)h, fs(1)K10, fs(1)N, fs(1)Yb, Fs(2)Ket, fs(2)ltoPP43, fsd, Fsn, ft, ftz-f1, fu, Fuca, FucT6, FucTA, FucTB, Fur1, Fur2,
fus, fuss, futsch, fw, fwd, fwe, fws, fy, fz, fz2, fz3, fz4, fzr, fzy, g, G9a, GAA1, GABA-B-R3, Gabat, GABPI, Gad1, Gadd45, Gale, galectin, Galk,
galla-1, galla-2, Galphaf, Galphai, Galphao, Galphaq, Galphas, Galt, gammaCOP, gammaTub23C, gammaTub37C, GAPcenA, Gapdh1, Gapdh2, Gapvd1, Gar1, Gart, garz, Gasp, GatA, GatB, GatC, gb, gbb, Gbeta13F,
Gbeta5, Gbeta76C, Gbs-70E, Gbs-76A, GC1, GCC185, gce, gcl, Gclc, Gclm, gcm, gcm2, GCS2alpha, GCS2beta, Gdap2, Gdh, Gdi, gdl, Ge-1, GEFmeso, gek, geko, Gel, gem, Gem2,
Gem3, geminin, Gen, Gfat2, Gfrl, gfzf, Gga, Ggamma1, Ggamma30A, Ggt-1, ghi, gig, GILT1, Gint3, Gip, Girdin, gish, Git, Gk2, gkt, gl, GLaz, GlcAT-I, GlcAT-S, GlcT,
Gld, Gle1, glec, Glg1, Gli, GlnRS, glo, Glo1, glob1, GLS, glu, GluClalpha, GluProRS, GluRIA, GluRIB, Glut1, Glut4EF, Glyat, Glyp, GlyRS, Glys, GM130, Gmap, Gmd, Gmer,
Gmppb, GNBP3, Gnf1, Gnmt, Gnpat, Gnpnat, Gnptab, gny, goe, gogo, gol, Golgin245, Golgin97, Gorab, Gos28, Got2, Gp150, Gp93, Gpat4, Gpdh1, Gpdh3, GPHR, Gpo1, gpp, Gprk1,
Gprk2, Gr63a, Gr77a, Gr97a, Graf, GramD1B, grass, grau, grh, grim, Grip, Grip71, Grip84, Grip91, GrlHz, grn, grnd, gro, grp, Grp170, grsm, Grx3, Grx5, Gs1, Gs1l,
Gs2, gsb, gsb-n, Gsc, GstD1, GstD3, GstD9, GstE1, GstE10, GstE11, GstE12, GstE13, GstE14, GstE3, GstE5, GstE7, GstE8, GstO1, GstO3, GstS1, GstT3, GstT4, GstZ2, gt, Gtpx,
gudu, Gug, gukh, gus, GV1, gw, gwl, GXIVsPLA2, Gyc76C, Gycalpha99B, Gycbeta100B, Gyf, gzl, H, H15, H2.0, Hacd1, Hacd2, Hacl, haf, Hakai, ham, Hand, hang, Hasp,
Haspin, Hat1, hay, Hayan, hb, hbn, HBS1, hbt, Hcf, HDAC1, HDAC4, HDAC6, Hdc, hdly, hdm, hebe, heca, Hecw, heix, Hel25E, Hel89B, Helz, Hem, HemK1, HemK2,
Hen1, hep, heph, her, HERC2, Herc4, Herp, Hers, Hex-A, Hexim, Hexo1, Hexo2, hfp, hfw, Hgsnat, HGTX, hh, Hibch, hid, hig, Hil, HINT1, HIP-R, Hip1, Hipk,
HIPP1, Hira, His-Psi:CR33805, His1:CG33804, His2Av, His3.3A, His3.3B, His4r, HisCl1, HisRS, HisT, hiw, Hk, hkb, HLH3B, HLH4C, Hmbs, Hmg-2, Hmgcr, HmgD, Hmgs, HmgZ, Hml, Hmr, Hmt-1,
Hmt4-20, Hmu, hmw, Hmx, Hnf4, hng1, hng2, hng3, HnRNP-K, Ho, hoe1, hoe2, hog, homer, hop, Hou, how, HP1c, HP1D3csd, HP5, Hpf1, Hph, hpo, hppy, Hpr1,
hpRNA:CR18854, HPS1, HPS4, Hr3, Hr38, Hr39, Hr4, Hr51, Hr78, Hr96, Hrb27C, Hrb87F, Hrb98DE, hrg, hrm, Hrs, hry, Hs2st, Hs3st-A, Hs3st-B, Hs6st, Hsc70-3, Hsc70-4, Hsc70-5, Hsdl2,
Hsf, Hsp110, Hsp22, Hsp23, Hsp26, Hsp27, Hsp60A, Hsp67Ba, Hsp67Bc, Hsp68, Hsp70Ab, Hsp70Ba, Hsp83, HSPC300, hth, htk, htl, HtrA2, hts, htt, Hus1-like, HUWE1, hwt, Hyccin, hyd,
Hydr1, Hydr2, Hyls1, hyx, hzg, I-2, IBIN, ICA69, Ice1, Ice2, icln, ics, ida, idc, Ide, Idgf2, Idgf4, Idgf6, Idh, Idh3a, Idh3b, Idh3g, Idi, if, ifc,
Ifrd1, IFT43, IFT52, IFT57, igl, Ih, ihog, IKKepsilon, IleRS, Ilk, Ilp5, Ilp8, IM18, imd, Imp, ImpE1, ImpE2, ImpE3, ImpL2, in, inaE, inaF-D, inc, Incenp, ind,
indra, Indy, ine, Ing3, Ing5, Ino80, Inos, INPP5E, InR, insb, insc, insv, IntS1, IntS10, IntS12, IntS14, IntS2, IntS3, IntS4, IntS6, IntS8, IntS9, inv, Invadolysin, Inx2,
Inx3, Ip259, IP3K1, IP3K2, Ip6k, IPIP, Ipk1, Ipk2, Ipp, Ir48b, Ir48c, Ir52a, Ir60b, Ir60e, Ir85a, Irbp, Irbp18, Irc, Ire1, Irk1, Irk3, Irp-1A, Irp-1B, IRSp53, IscU,
Isha, Ist1, Iswi, ItgaPS5, Itgbn, ITP, Itpr, ix, Jabba, jagn, janA, janB, jar, Jarid2, Jasper, jbug, jdp, jeb, jef, jet, Jhbp4, Jheh1, Jheh2, JhI-21, jigr1,
JIL-1, jim, jing, JMJD4, JMJD6, JMJD7, Jon25Bi, Jon65Ai, Josd, jp, Jra, JTBR, jub, jumu, Jupiter, jus, jvl, Jwa, KaiR1D, kairos, Kal1, Kank, Kap-alpha3, Kap3, Karl,
Karybeta3, kat-60L1, Kat60, kat80, kay, Kaz, kcc, Kcmf1, KdelR, Kdm2, Kdm3, Kdm4B, Kdm5, kdn, Kdsr, Keap1, Kebab, kek1, kek2, kek3, kek4, kek5, kek6, kel, ken,
kermit, key, Khc, Khc-73, kibra, Kif3C, kin17, kirre, kis, kkv, klar, klg, KLHL18, Klp10A, Klp31E, Klp64D, Klp67A, Klp68D, Klp98A, klu, Kmn2, kmr, kn, kni, knk,
knon, knrl, ko, koi, Kots, KP78a, KP78b, Kpc1, Kpc2, Kr, Kr-h1, Kr-h2, kra, kraken, kri, krimp, Krn, KrT95D, krz, ksh, ksr, kst, Ktl, ktub, Ku80,
kud, kug, kuk, Kul, kune, kuz, Kyat, kz, l(1)10Bb, l(1)G0196, l(1)G0289, l(1)G0320, l(1)G0469, l(2)03659, l(2)05287, l(2)05714, l(2)34Fd, l(2)37Bb, l(2)37Cb, l(2)37Cd, l(2)dtl, l(2)gd1, l(2)gl, l(2)k01209, l(2)k09022,
l(2)k09848, l(2)k09913, l(2)k10201, l(2)k14505, l(2)SH0834, l(3)04053, l(3)05822, l(3)72Dn, l(3)73Ah, l(3)76BDm, l(3)87Df, l(3)L1231, l(3)mbn, l(3)mbt, l(3)neo38, l(3)psg2, L2HGDH, La, lab, Lac, lace, Lam, lama, LamC, Lamp1,
Lamtor1, Lamtor2, Lamtor3, Lamtor4, LanA, LanB1, LanB2, lap, Lap1, Lar, lark, larp, Larp4B, Larp7, Las, Lasp, lawc, lbe, lbk, lbl, lbm, LBR, Lcp9, ldbr, ldd,
Ldh, lds, Leash, lectin-22C, lectin-28C, Lerp, Letm1, LeuRS-m, levy, lgs, Lhr, lic, lig, lili, lilli, Lim1, Lim3, LIMK1, lin, lin-28, lin-52, Lint-1, Liprin-alpha, Liprin-beta, Liprin-gamma,
Lipt1, Lipt2, Lis-1, Lk6, Lkb1, LManI, LManII, lmgA, lmgB, Lmpt, lms, Lmx1a, lncRNA:acal, lncRNA:bxd, lncRNA:cherub, lncRNA:CR13130, lncRNA:CR15061, lncRNA:CR30055, lncRNA:CR31044, lncRNA:CR31386, lncRNA:CR31840, lncRNA:CR32027, lncRNA:CR32111, lncRNA:CR32218, lncRNA:CR32368,
lncRNA:CR32582, lncRNA:CR32658, lncRNA:CR32660, lncRNA:CR32773, lncRNA:CR33938, lncRNA:CR33963, lncRNA:CR33987, lncRNA:CR34006, lncRNA:CR34044, lncRNA:CR34335, lncRNA:CR41257, lncRNA:CR42549, lncRNA:CR42646, lncRNA:CR42651, lncRNA:CR42657, lncRNA:CR42719, lncRNA:CR42721, lncRNA:CR42736, lncRNA:CR42755, lncRNA:CR42794, lncRNA:CR42861, lncRNA:CR43126, lncRNA:CR43130, lncRNA:CR43144, lncRNA:CR43148,
lncRNA:CR43150, lncRNA:CR43242, lncRNA:CR43253, lncRNA:CR43256, lncRNA:CR43258, lncRNA:CR43280, lncRNA:CR43287, lncRNA:CR43303, lncRNA:CR43314, lncRNA:CR43337, lncRNA:CR43363, lncRNA:CR43399, lncRNA:CR43431, lncRNA:CR43459, lncRNA:CR43492, lncRNA:CR43493, lncRNA:CR43496, lncRNA:CR43498, lncRNA:CR43626, lncRNA:CR43641, lncRNA:CR43642, lncRNA:CR43644, lncRNA:CR43648, lncRNA:CR43650, lncRNA:CR43651,
lncRNA:CR43654, lncRNA:CR43685, lncRNA:CR43686, lncRNA:CR43704, lncRNA:CR43706, lncRNA:CR43717, lncRNA:CR43718, lncRNA:CR43719, lncRNA:CR43724, lncRNA:CR43765, lncRNA:CR43808, lncRNA:CR43817, lncRNA:CR43821, lncRNA:CR43830, lncRNA:CR43837, lncRNA:CR43857, lncRNA:CR43878, lncRNA:CR43882, lncRNA:CR43899, lncRNA:CR43900, lncRNA:CR43904, lncRNA:CR43907, lncRNA:CR43911, lncRNA:CR43918, lncRNA:CR43928,
lncRNA:CR43945, lncRNA:CR43950, lncRNA:CR43958, lncRNA:CR43963, lncRNA:CR43969, lncRNA:CR43988, lncRNA:CR44016, lncRNA:CR44023, lncRNA:CR44024, lncRNA:CR44032, lncRNA:CR44033, lncRNA:CR44034, lncRNA:CR44056, lncRNA:CR44068, lncRNA:CR44078, lncRNA:CR44084, lncRNA:CR44092, lncRNA:CR44096, lncRNA:CR44103, lncRNA:CR44127, lncRNA:CR44146, lncRNA:CR44149, lncRNA:CR44172, lncRNA:CR44178, lncRNA:CR44204,
lncRNA:CR44206, lncRNA:CR44209, lncRNA:CR44218, lncRNA:CR44220, lncRNA:CR44222, lncRNA:CR44274, lncRNA:CR44281, lncRNA:CR44284, lncRNA:CR44294, lncRNA:CR44299, lncRNA:CR44309, lncRNA:CR44312, lncRNA:CR44316, lncRNA:CR44331, lncRNA:CR44334, lncRNA:CR44339, lncRNA:CR44392, lncRNA:CR44400, lncRNA:CR44410, lncRNA:CR44415, lncRNA:CR44440, lncRNA:CR44441, lncRNA:CR44444, lncRNA:CR44458, lncRNA:CR44459,
lncRNA:CR44471, lncRNA:CR44489, lncRNA:CR44498, lncRNA:CR44499, lncRNA:CR44503, lncRNA:CR44506, lncRNA:CR44513, lncRNA:CR44518, lncRNA:CR44522, lncRNA:CR44524, lncRNA:CR44531, lncRNA:CR44539, lncRNA:CR44543, lncRNA:CR44552, lncRNA:CR44556, lncRNA:CR44562, lncRNA:CR44568, lncRNA:CR44573, lncRNA:CR44583, lncRNA:CR44587, lncRNA:CR44588, lncRNA:CR44589, lncRNA:CR44593, lncRNA:CR44605, lncRNA:CR44619,
lncRNA:CR44632, lncRNA:CR44655, lncRNA:CR44662, lncRNA:CR44677, lncRNA:CR44679, lncRNA:CR44701, lncRNA:CR44712, lncRNA:CR44713, lncRNA:CR44714, lncRNA:CR44715, lncRNA:CR44717, lncRNA:CR44721, lncRNA:CR44726, lncRNA:CR44727, lncRNA:CR44728, lncRNA:CR44733, lncRNA:CR44738, lncRNA:CR44740, lncRNA:CR44741, lncRNA:CR44742, lncRNA:CR44749, lncRNA:CR44754, lncRNA:CR44758, lncRNA:CR44759, lncRNA:CR44760,
lncRNA:CR44762, lncRNA:CR44763, lncRNA:CR44764, lncRNA:CR44766, lncRNA:CR44769, lncRNA:CR44773, lncRNA:CR44784, lncRNA:CR44805, lncRNA:CR44809, lncRNA:CR44813, lncRNA:CR44814, lncRNA:CR44825, lncRNA:CR44826, lncRNA:CR44828, lncRNA:CR44830, lncRNA:CR44831, lncRNA:CR44842, lncRNA:CR44845, lncRNA:CR44855, lncRNA:CR44867, lncRNA:CR44868, lncRNA:CR44885, lncRNA:CR44888, lncRNA:CR44889, lncRNA:CR44895,
lncRNA:CR44904, lncRNA:CR44905, lncRNA:CR44917, lncRNA:CR44918, lncRNA:CR44919, lncRNA:CR44933, lncRNA:CR44937, lncRNA:CR44938, lncRNA:CR44945, lncRNA:CR44946, lncRNA:CR44951, lncRNA:CR44952, lncRNA:CR44966, lncRNA:CR44974, lncRNA:CR44978, lncRNA:CR44985, lncRNA:CR44994, lncRNA:CR44997, lncRNA:CR44999, lncRNA:CR45005, lncRNA:CR45018, lncRNA:CR45054, lncRNA:CR45109, lncRNA:CR45112, lncRNA:CR45123,
lncRNA:CR45125, lncRNA:CR45147, lncRNA:CR45148, lncRNA:CR45156, lncRNA:CR45168, lncRNA:CR45170, lncRNA:CR45172, lncRNA:CR45181, lncRNA:CR45183, lncRNA:CR45187, lncRNA:CR45196, lncRNA:CR45197, lncRNA:CR45201, lncRNA:CR45215, lncRNA:CR45217, lncRNA:CR45221, lncRNA:CR45223, lncRNA:CR45229, lncRNA:CR45234, lncRNA:CR45237, lncRNA:CR45243, lncRNA:CR45245, lncRNA:CR45248, lncRNA:CR45251, lncRNA:CR45265,
lncRNA:CR45266, lncRNA:CR45267, lncRNA:CR45277, lncRNA:CR45280, lncRNA:CR45284, lncRNA:CR45292, lncRNA:CR45297, lncRNA:CR45298, lncRNA:CR45311, lncRNA:CR45312, lncRNA:CR45321, lncRNA:CR45347, lncRNA:CR45352, lncRNA:CR45354, lncRNA:CR45355, lncRNA:CR45363, lncRNA:CR45378, lncRNA:CR45388, lncRNA:CR45400, lncRNA:CR45415, lncRNA:CR45418, lncRNA:CR45421, lncRNA:CR45433, lncRNA:CR45438, lncRNA:CR45444,
lncRNA:CR45447, lncRNA:CR45450, lncRNA:CR45455, lncRNA:CR45463, lncRNA:CR45465, lncRNA:CR45472, lncRNA:CR45474, lncRNA:CR45480, lncRNA:CR45514, lncRNA:CR45517, lncRNA:CR45527, lncRNA:CR45530, lncRNA:CR45531, lncRNA:CR45533, lncRNA:CR45539, lncRNA:CR45540, lncRNA:CR45552, lncRNA:CR45557, lncRNA:CR45559, lncRNA:CR45564, lncRNA:CR45566, lncRNA:CR45568, lncRNA:CR45580, lncRNA:CR45582, lncRNA:CR45595,
lncRNA:CR45597, lncRNA:CR45609, lncRNA:CR45610, lncRNA:CR45613, lncRNA:CR45624, lncRNA:CR45626, lncRNA:CR45631, lncRNA:CR45632, lncRNA:CR45634, lncRNA:CR45637, lncRNA:CR45638, lncRNA:CR45639, lncRNA:CR45640, lncRNA:CR45641, lncRNA:CR45646, lncRNA:CR45650, lncRNA:CR45658, lncRNA:CR45659, lncRNA:CR45660, lncRNA:CR45668, lncRNA:CR45669, lncRNA:CR45670, lncRNA:CR45674, lncRNA:CR45681, lncRNA:CR45684,
lncRNA:CR45700, lncRNA:CR45710, lncRNA:CR45717, lncRNA:CR45750, lncRNA:CR45754, lncRNA:CR45755, lncRNA:CR45756, lncRNA:CR45758, lncRNA:CR45793, lncRNA:CR45805, lncRNA:CR45808, lncRNA:CR45899, lncRNA:CR45901, lncRNA:CR45906, lncRNA:CR45910, lncRNA:CR45911, lncRNA:CR45915, lncRNA:CR45916, lncRNA:CR45919, lncRNA:CR45922, lncRNA:CR45936, lncRNA:CR45937, lncRNA:CR45938, lncRNA:CR45939, lncRNA:CR45949,
lncRNA:CR45956, lncRNA:CR45962, lncRNA:CR45973, lncRNA:CR45993, lncRNA:CR45994, lncRNA:CR45997, lncRNA:CR46003, lncRNA:CR46004, lncRNA:CR46006, lncRNA:CR46009, lncRNA:CR46014, lncRNA:CR46015, lncRNA:CR46036, lncRNA:CR46056, lncRNA:CR46061, lncRNA:CR46075, lncRNA:CR46085, lncRNA:CR46090, lncRNA:CR46094, lncRNA:CR46095, lncRNA:CR46098, lncRNA:CR46102, lncRNA:CR46119, lncRNA:CR46127, lncRNA:CR46196,
lncRNA:CR46204, lncRNA:CR46229, lncRNA:CR46249, lncRNA:CR46257, lncRNA:CR46258, lncRNA:CR46322, lncRNA:CR46336, lncRNA:CR46499, lncRNA:Hsromega, lncRNA:iab4, lncRNA:iab8, lncRNA:let7C, lncRNA:marge, lncRNA:roX1, lncRNA:yar, Lnk, Lnpk, loaf, lobo, loco, loj, lok, lola, lolal, Lon,
lost, lov, LPCAT, Lpin, LpR1, LpR2, Lpt, lqf, lqfR, Lrch, LRP1, Lrp4, LRR, Lrr47, Lrrk, Lrt, Lsd-2, LSm1, Lsm10, Lsm11, Lsm12a, LSm7, Lst, lt, ltl,
Ltn1, LTV1, luna, lute, lva, lwr, LysB, LysRS, LysX, lz, m-cup, M1BP, M6, M7BP, mab-21, mAChR-A, mAcon1, Mad, Mad1, mad2, Madm, mael, Maf1, MAGE, Magi,
mago, MagR, magu, mahe, mahj, Mal-A5, mam, mamo, MAN1, Manf, Map205, Map60, MAPk-Ak2, Mapmodulin, Marc, Marcal1, Marf1, mars, mas, mask, Mat1, mats, Mau2, mav, mbc,
MBD-R2, mbf1, mbl, Mbs, mbt, Mcad, Mccc1, Mcm10, Mcm2, Mcm3, Mcm5, Mcm6, Mcm7, Mco1, Mco4, MCPH1, Mcr, Mct1, Mctp, MCTS1, MCU, Mdh1, Mdh2, mdlc, Mdr49,
mdu, mdy, me31B, Mec2, Med, MED1, MED10, MED14, MED15, MED16, MED19, MED20, MED21, MED23, MED24, MED25, MED26, MED27, MED30, MED31, MED4, MED6, MED7, MED8, MED9,
Mef2, mEFG1, mEFTs, Megf8, mei-217, mei-218, mei-38, mei-41, mei-P22, mei-P26, mei-S332, mei-W68, Meics, meigo, Mekk1, melt, Meltrin, Membrin, Men, Men-b, meng, MEP-1, Mes2, MESK2, MESR3,
MESR4, MESR6, metro, MetRS, Mettl3, mew, mey, Mfap1, mfas, Mfe2, mfr, mfrn, MFS10, MFS14, MFS15, MFS16, MFS17, MFS18, MFS3, MFS9, Mgat1, Mgat2, Mgat3, mge, mgl,
mGluR, mgr, Mgstl, Mgtor, mh, Mhcl, mi, Mi-2, mia, mib1, mib2, Mic26-27, Mical, MICU1, MICU3, mid, Mid1, mIF2, mIF3, Miga, milt, mim, mino, mio, mip120

Factor: Raf (Raf oncogene)
